Drug targets in DrugBank (Homo sapiens), drug, status and target genes

4-[(4-O-SULFAMOYLBENZYL)(4-CYANOPHENYL)AMINO]-4H-[1,2,4]-TRIAZOLE (experimental): CA2
5-(2-chlorophenyl)-1,3,4-thiadiazole-2-sulfonamide (experimental): CA2
5-{[(4-AMINO-3-CHLORO-5-FLUOROPHENYL)SULFONYL]AMINO}-1,3,4-THIADIAZOLE-2-SULFONAMIDE (experimental): CA2
6-CHLORO-3-(DICHLOROMETHYL)-3,4-DIHYDRO-2H-1,2,4-BENZOTHIADIAZINE-7-SULFONAMIDE 1,1-DIOXIDE (experimental): CA2
6-HYDROXY-1,3-BENZOTHIAZOLE-2-SULFONAMIDE (experimental): CA2, MIF
AL-4623 (experimental): CA2
AL5300 (experimental): CA2
AL5424 (experimental): CA2
AL5927 (experimental): CA2
AL6528 (experimental): CA2
AL7089A (experimental): CA2
AL7099A (experimental): CA2
AL7182 (experimental): CA2
Al-6619, [2h-Thieno[3,2-E]-1,2-Thiazine-6-Sulfonamide,2-(3-Hydroxyphenyl)-3-(4-Morpholinyl)-, 1,1-Dioxide] (experimental): CA2
Al-6629, [2h-Thieno[3,2-E]-1,2-Thiazine-6-Sulfonamide,2-(3-Methoxyphenyl)-3-(4-Morpholinyl)-, 1,1-Dioxide] (experimental): CA2
Aminodi(Ethyloxy)Ethylaminocarbonylbenzenesulfonamide (experimental): CA2
Butylated hydroxytoluene (status not stated): CA2
Dansylamide (experimental): CA2
ETHYL 3-[4-(AMINOSULFONYL)PHENYL]PROPANOATE (experimental): CA2, CA1
Ethinamate (approved, illicit, withdrawn): CA2, CA1
Furosemide (approved): CA2, GPR35, SLC12A1
Iodide (approved, experimental): CA2, CA1
Mercuribenzoic Acid (experimental): CA2
N-(2,3,4,5,6-Pentaflouro-Benzyl)-4-Sulfamoyl-Benzamide (experimental): CA2
N-(2,3-DIFLUORO-BENZYL)-4-SULFAMOYL-BENZAMIDE (experimental): CA2
N-(2,6-Diflouro-Benzyl)-4-Sulfamoyl-Benzamide (experimental): CA2
N-(2-Flouro-Benzyl)-4-Sulfamoyl-Benzamide (experimental): CA2
N-(2-Thienylmethyl)-2,5-Thiophenedisulfonamide (experimental): CA2
N-({[4-(AMINOSULFONYL)PHENYL]AMINO}CARBONYL)-4-METHYLBENZENESULFONAMIDE (experimental): CA2
N-Benzyl-4-Sulfamoyl-Benzamide (experimental): CA2
N-[(2R)-5-(aminosulfonyl)-2,3-dihydro-1H-inden-2-yl]-2-propylpentanamide (experimental): CA2
N-[2-(1h-Indol-5-Yl)-Butyl]-4-Sulfamoyl-Benzamide (experimental): CA2
N-{2-[4-(AMINOSULFONYL)PHENYL]ETHYL}ACETAMIDE (experimental): CA2, CA1
Nitrate (experimental): CA2, CA1
PHENYLALANYLAMINODI(ETHYLOXY)ETHYL BENZENESULFONAMIDEAMINOCARBONYLBENZENESULFONAMIDE (experimental): CA2
Phenylethane Boronic Acid (experimental): CA2, CA1, CTRB1
Polmacoxib (status not stated): CA2, PTGS2, CA1
Sodium sulfate (approved): CA2, CA1
Sulfamic Acid 2,3-O-(1-Methylethylidene)-4,5-O-Sulfonyl-Beta-Fructopyranose Ester (experimental): CA2
Sulthiame (approved): CA2
